Structure: entorhinal cortex
Species: Mus musculus
Database: Alliance of Genome Resources curated wild-type expression
Identifier: EMAPA:35313
Parent terms: part of retrohippocampal cortex
Child terms with annotated genes: lateral entorhinal cortex (2); medial entorhinal cortex (1)
Aspect: anatomical structure

Genes expressed here (92):
- Abca2 (ATP-binding cassette, sub-family A member 2): (TS26, RT-PCR) PMID:22860215; (TS28, RT-PCR) PMID:22860215
- Abi3bp (ABI family member 3 binding protein): (TS28, RNA in situ) PMID:19302145
- Acp2 (acid phosphatase 2, lysosomal): (TS28, RNA in situ) PMID:1506664
- Adam11 (a disintegrin and metallopeptidase domain 11): (TS28, RNA in situ) PMID:12088751
- Adgrl1 (adhesion G protein-coupled receptor L1): (TS28, RNA in situ) PMID:38713721; (TS24, RNA in situ) PMID:38713721; 1 more
- Adgrl2 (adhesion G protein-coupled receptor L2): (TS27, RNA in situ) PMID:38713721; (TS28, RNA in situ) PMID:38713721; 1 more
- Adgrl3 (adhesion G protein-coupled receptor L3): (TS27, RNA in situ) PMID:38713721; (TS28, RNA in situ) PMID:38713721; 1 more
- Ahi1 (Abelson helper integration site 1): (TS28, immunohistochemistry) PMID:18785627; (TS27, immunohistochemistry) PMID:18785627
- Arc (activity regulated cytoskeletal-associated protein): (TS27, RNA in situ) PMID:25450958; (TS28, RNA in situ) PMID:25450958
- Atxn7 (ataxin 7): (TS28, immunohistochemistry) PMID:12039035
- Bsg (basigin): (TS28, RNA in situ) PMID:9572580
- Cbln1 (cerebellin 1 precursor protein): (TS28, RNA in situ) PMID:16930405
- Cbln4 (cerebellin 4 precursor protein): (TS28, RNA in situ) PMID:16930405
- Cdh8 (cadherin 8): (TS26, RT-PCR) PMID:22860215; (TS28, RT-PCR) PMID:22860215
- Cntn5 (contactin 5): (TS28, immunohistochemistry) PMID:28346043; (TS28, RNA in situ) PMID:28346043
- Cul5 (cullin 5): (TS28, knock-in reporter) PMID:30269386
- Dcc (DCC netrin 1 receptor): (TS26, RNA in situ) PMID:11044395
- Elmo1 (engulfment and cell motility 1): (TS28, RNA in situ) PMID:31521773
- Elmo2 (engulfment and cell motility 2): (TS28, RNA in situ) PMID:31521773
- Elmo3 (engulfment and cell motility 3): (TS28, RNA in situ) PMID:31521773
- Epha5 (Eph receptor A5): (TS28, RNA in situ) PMID:9221918; (TS25, RNA in situ) PMID:9221918
- Fam3c (FAM3 metabolism regulating signaling molecule C): (TS28, immunohistochemistry) PMID:27256505
- Flt3 (FMS-like tyrosine kinase 3): (TS28, RNA in situ) PMID:7917833
- Fras1 (Fraser extracellular matrix complex subunit 1): (TS28, RNA in situ) PMID:32333816
- Gadd45a (growth arrest and DNA-damage-inducible 45 alpha): (TS27, RNA in situ) PMID:25450958; (TS28, RNA in situ) PMID:25450958
- Gadd45b (growth arrest and DNA-damage-inducible 45 beta): (TS27, RNA in situ) PMID:25450958; (TS28, RNA in situ) PMID:25450958
- Gadd45g (growth arrest and DNA-damage-inducible 45 gamma): (TS28, RNA in situ) PMID:25450958; (TS27, RNA in situ) PMID:25450958
- Gpr26 (G protein-coupled receptor 26): (TS28, RNA in situ) PMID:17363172
- Gpr50 (G-protein-coupled receptor 50): (TS26, RT-PCR) PMID:22860215; (TS28, RT-PCR) PMID:22860215
- Herc2 (HECT and RLD domain containing E3 ubiquitin protein ligase 2): (TS28, knock-in reporter) PMID:27528230
- Hrk (harakiri, BCL2 interacting protein (contains only BH3 domain)): (TS28, RNA in situ) PMID:9555074
- Id2 (inhibitor of DNA binding 2): (TS28, RNA in situ) PMID:8224536
- Iglon5 (IgLON family member 5): (TS24, RNA in situ) PMID:34599206
- Inka2 (inka box actin regulator 2): (TS28, RNA in situ) PMID:26292052
- Kitl (kit ligand): (TS28, RNA in situ) PMID:1811937
- Kmt5b (lysine methyltransferase 5B): (TS28, RNA in situ) PMID:36897941
- Lgi3 (leucine-rich repeat LGI family, member 3): (TS26, RT-PCR) PMID:16545924; (TS28, RT-PCR) PMID:16545924
- Lingo1 (leucine rich repeat and Ig domain containing 1): (TS28, immunohistochemistry) PMID:18186492; (TS24, immunohistochemistry) PMID:18186492; 1 more
- Lmf1 (lipase maturation factor 1): (TS26, RT-PCR) PMID:25302068
- Lrrk2 (leucine-rich repeat kinase 2): (TS28, RNA in situ) PMID:20403420
- Lrrtm3 (leucine rich repeat transmembrane neuronal 3): (TS28, RT-PCR) PMID:17098871; (TS26, RT-PCR) PMID:17098871
- Lsamp (limbic system-associated membrane protein): (TS28, RNA in situ) PMID:9221918; (TS24, RNA in situ) PMID:34599206; 1 more
- Mapk8ip3 (mitogen-activated protein kinase 8 interacting protein 3): (TS28, western) PMID:10629060
- Med1 (mediator complex subunit 1): (TS28, RNA in situ) PMID:12270043
- Mef2a (myocyte enhancer factor 2A): (TS28, immunohistochemistry) PMID:9013788
- Mef2d (myocyte enhancer factor 2D): (TS28, RNA in situ) PMID:8614558
- Mirlet7d (microRNA let7d): (TS27, RNA in situ) PMID:31653921; (TS24, RNA in situ) PMID:31653921
- Nefl (neurofilament, light polypeptide): (TS28, RNA in situ) PMID:7720210
- Nefm (neurofilament, medium polypeptide): (TS28, RNA in situ) PMID:7720210
- Negr1 (neuronal growth regulator 1): (TS24, RNA in situ) PMID:34599206
- Neil3 (nei like 3 (E. coli)): (TS26, RT-PCR) PMID:19426544; (TS28, RT-PCR) PMID:19426544
- Nek6 (NIMA (never in mitosis gene a)-related expressed kinase 6): (TS28, RNA in situ) PMID:11744387
- Neo1 (neogenin): (TS24, RNA in situ) PMID:23457482; (TS28, RNA in situ) PMID:23457482
- Nexmif (neurite extension and migration factor): (TS27, RNA in situ) PMID:19524067
- Npc1 (NPC intracellular cholesterol transporter 1): (TS28, RNA in situ) PMID:10936208
- Nrp2 (neuropilin 2): (TS27, RNA in situ) PMID:9331348
- Ntm (neurotrimin): (TS24, RNA in situ) PMID:34599206
- Omg (oligodendrocyte myelin glycoprotein): (TS24, immunohistochemistry) PMID:19892785
- Pcdh11x (protocadherin 11 X-linked): (TS27, RNA in situ) PMID:15905963
- Pcdh7 (protocadherin 7): (TS27, RNA in situ) PMID:15905963
- Pcdh9 (protocadherin 9): (TS27, RNA in situ) PMID:15905963
- Phf6 (PHD finger protein 6): (TS28, RNA in situ) PMID:17698420
- Plxna2 (plexin A2): (TS27, RNA in situ) PMID:11241833; (TS28, RNA in situ) PMID:11241833; 1 more
- Plxna3 (plexin A3): (TS27, RNA in situ) PMID:11241833; (TS28, RNA in situ) PMID:11241833
- Prmt8 (protein arginine N-methyltransferase 8): (TS28, RNA in situ) PMID:17512914
- Ptchd1 (patched domain containing 1): (TS26, RT-PCR) PMID:28416808; (TS28, RT-PCR) PMID:28416808
- Rbfox3 (RNA binding protein, fox-1 homolog (C. elegans) 3): (TS26, immunohistochemistry) PMID:26964679; (TS27, immunohistochemistry) PMID:19524067
- Reln (reelin): (TS27, immunohistochemistry) PMID:15525772; (TS28, RNA in situ) PMID:9182958; 1 more
- Rgma (repulsive guidance molecule family member A): (TS24, RNA in situ) PMID:23457482; (TS28, RNA in situ) PMID:23457482
- Rgmb (repulsive guidance molecule family member B): (TS24, RNA in situ) PMID:23457482; (TS28, RNA in situ) PMID:23457482
- Rtn4 (reticulon 4): (TS26, RT-PCR) PMID:22860215; (TS28, RT-PCR) PMID:22860215
- Sema4f (sema domain, immunoglobulin domain (Ig), TM domain, and short cytoplasmic domain): (TS28, RNA in situ) PMID:21945643; (TS27, RNA in situ) PMID:21945643; 1 more
- Slc1a2 (solute carrier family 1 (glial high affinity glutamate transporter), member 2): (TS27, RNA in situ) PMID:8601800; (TS28, RNA in situ) PMID:8601800
- Slc1a3 (solute carrier family 1 (glial high affinity glutamate transporter), member 3): (TS27, RNA in situ) PMID:8601800; (TS28, RNA in situ) PMID:8601800
- Slc29a4 (solute carrier family 29 (nucleoside transporters), member 4): (TS28, RT-PCR) PMID:17408864
- Slc30a3 (solute carrier family 30 (zinc transporter), member 3): (TS27, RNA in situ) PMID:12401442; (TS28, RNA in situ) PMID:12401442
- Slc6a4 (solute carrier family 6 (neurotransmitter transporter, serotonin), member 4): (TS28, immunohistochemistry) PMID:19625505
- Tafa1 (TAFA chemokine like family member 1): (TS26, knock-in reporter) PMID:32123192; (TS28, knock-in reporter) PMID:32123192; 2 more
- Tbr1 (T-box brain transcription factor 1): (TS28, RNA in situ) PMID:7619531
- Tenm1 (teneurin transmembrane protein 1): (TS28, RNA in situ) PMID:38713721
- Tenm2 (teneurin transmembrane protein 2): (TS27, RNA in situ) PMID:38713721; (TS24, RNA in situ) PMID:38713721; 1 more
- Tenm3 (teneurin transmembrane protein 3): (TS27, RNA in situ) PMID:38713721; (TS28, RNA in situ) PMID:38713721; 1 more
- Tenm4 (teneurin transmembrane protein 4): (TS28, RNA in situ) PMID:38713721; (TS27, RNA in situ) PMID:38713721; 1 more
- Tgm2 (transglutaminase 2, C polypeptide): (TS28, RT-PCR) PMID:15857675
- Tnk2 (tyrosine kinase, non-receptor, 2): (TS27, RNA in situ) PMID:16750431; (TS28, RNA in situ) PMID:16750431; 1 more
- Trim9 (tripartite motif-containing 9): (TS28, RNA in situ) PMID:11960705
- Tspan5 (tetraspanin 5): (TS28, RNA in situ) PMID:11472858; (TS27, RNA in situ) PMID:11472858
- Unc5a (unc-5 netrin receptor A): (TS24, RNA in situ) PMID:23457482; (TS28, RNA in situ) PMID:23457482
- Unc5b (unc-5 netrin receptor B): (TS24, RNA in situ) PMID:23457482
- Unc5d (unc-5 netrin receptor D): (TS24, RNA in situ) PMID:23457482; (TS28, RNA in situ) PMID:23457482
- Usp8 (ubiquitin specific peptidase 8): (TS28, immunohistochemistry) PMID:20633544
- Wfs1 (wolframin ER transmembrane glycoprotein): (TS28, RNA in situ) PMID:24694561; (TS27, RNA in situ) PMID:24694561; 1 more

Further genes annotated to more specific terms (2):
Foxg1, Podxl
